Organism: Homo sapiens
Source: Enrichr library IDG Drug Targets 2022
Set type: protein targets of a drug or compound
Resource: https://drugcentral.org/

Genes (17):
AKR1B10, AKR1C3, ASIC3, CXCL8, CXCR1, FABP1, PPARG, PTGS1, PTGS2, TRPA1, TRPM3, TTR, UGT1A1, UGT1A10, UGT1A6, UGT1A7, UGT1A9

Set: Diclofenac
